Organism: Homo sapiens
Source: miEAA, NPInter mature

microRNAs (10):
hsa-miR-146b-5p, hsa-miR-4429, hsa-miR-7-2-3p, hsa-miR-146a-3p, hsa-miR-320b, hsa-miR-138-2-3p, hsa-miR-320d, hsa-miR-320c, hsa-miR-190b-5p, hsa-miR-190a-5p

microRNA set: NONHSAG047852
